iModulon: Noise-5 iModulon
Species: Pseudomonas putida KT2440
Database: iModulonDB, dataset precise321
Function: Noise, PP_1864, hypothetical protein, 153 bp
Category: Uncharacterized
Method: independent component analysis of an RNA expression compendium
Expression variance explained: 0.33%

Member genes:
- PP_1864: conserved protein of unknown function [Function unknown]
